Disease: Bilateral microtia-deafness-cleft palate syndrome
Species: Homo sapiens
Database: Orphanet rare diseases and associated genes
Description: A rare genetic, orofacial clefting syndrome characterized by the association of bilateral microtia with severe to profound hearing impairment, and cleft palate.
Identifier: ORPHA:140963
Parent terms: is a Orofacial clefting syndrome; is a Rare syndromic genetic deafness

Associated genes (1):
- HOXA2 (homeobox A2): disease-causing germline mutation(s), PMID:18394579
